Transcription factor: E4F1 (E4F transcription factor 1)
Species: Homo sapiens
Database: ChEA3 tissue library, heart
Content: genes co-expressed with the factor in samples of this tissue

Co-expressed genes (300):
NUBP2 HGS TRMT1 LZTS2 CEP131 ESS2 ADRM1 RNF126 ZNF598 PLEKHM2 ZNF444 QTRT1 EXOSC4 SGSM2 PICK1 RUSC1 CROCC ZNF205 CFAP410 STUB1 DUS1L MPDU1 SLC25A39 XAB2 TBL3
CHMP6 HDAC3 KLC2 MTA1 SIX5 ZNF316 PPP1R35 GPAA1 AKT1 OTUB1 RCC1L GPS1 CLCN7 LRWD1 GRAMD1A ATAD3A VPS37B ZNHIT2 RNF31 RHBDD3 EML3 TP53I13 PNKP ZNF219 TRMT2A
AP1B1 FKBP8 EIF2B4 FOXK2 RIPOR1 BCL7C CCDC86 SLC4A2 PCBP4 EEF1D GRHPR VPS51 BACC1 DRG2 SCRIB BAP1 EIF6 BAHD1 ARMC6 CTBP1 NELFB NAPRT DAGLA TBC1D10B PELI3
PAGR1 INTS1 LRRC14 P4HTM IRF2BP1 PTDSS2 RAB40C PPP1R37 SCAF1 EMC9 CCDC22 SGSM3 RRP7A GAK FAM53C L3MBTL2 KATNB1 MAP2K2 INTS11 RBM19 COPE CACFD1 RUSF1 TCIRG1 SORBS3
DUS3L PSMB3 MAZ INPP5E POLRMT PUF60 NR2F6 RPTOR RBM42 MYG1 ASMTL CTNS BRF1 PHB1 ADCK2 DHX30 POMT1 ABHD17A ST6GALNAC6 PPP1R16A CNPY3 FARSA EIF3G NME2 MORC2
SHARPIN PHRF1 ZSWIM8 UNC45A AARSD1 MIB2 DIPK1B RNF166 SELENOO ABCB8 TAF1C DLG4 PCBP1 MGRN1 RABEP2 CCDC28B YJU2 MLST8 PPP6R2 ZNF574 EXOC3 CXXC1 C1orf159 ZFPL1 CRAMP1
ATG2A RFXANK PEX16 TRABD GUSB DENND6B USP20 DBNL FAAP100 JMJD8 NOC2L ZC3HC1 ARHGEF1 MAD1L1 CHMP1A CLASRP STRN4 TYK2 EGLN2 REXO1 RALGDS ARMC5 DHX37 ING5 TMEM129
BET1L TELO2 STARD3 RTKN HSF1 FBXL19 THOP1 ZNF593 WHR1 APBA3 PSMC4 CCDC85C ZFAND2B SBF1 CIAO3 PEX10 TUBGCP2 ZNF777 SZRD1 CTDNEP1 MED24 DNAJC4 NUCB1 WDTC1 AAMP
REPIN1 ALG12 DHX34 ADCK5 MAPK8IP1 WDR81 POLG SART1 TSNARE1 UCK1 MUS81 CD320 VPS16 POLL UBOX5 TOMM40 CCDC124 ALDH16A1 LRCH4 MROH1 HSPBP1 TAB1 VAC14 TTC38 EOLA2
LRP3 ZNF446 CHCHD5 RUVBL2 MED15 ZBTB45 SHISA5 IMP3 ATXN7L3 GUK1 PIGQ GPX4 NFKBIL1 RPS15 ELAC2 ACBD6 SMUG1 SGTA GIT1 PRR12 TSSC4 COASY NUMA1 DDX49 NDOR1
ANAPC2 ZNF787 MRPS2 ARRDC1 SH2B1 TMEM222 HEXD PRMT5 SLC25A29 DHPS KIAA1191 GPSM1 TMED1 MRPL28 NOC4L HDAC10 PACS2 DUS2 CLPP PPP1R26 MSTO1 STK11IP CBY1 DPH7 ZSWIM9
PRPF6 NT5C PPIE DCAF15 PES1 RPUSD1 H1-10 MAP2K1 ATG4B BOP1 BCAR1 NPEPL1 SPATA20 COX8A COG4 TXNRD2 BRAT1 GNB2 PPP2R5B ISOC2 DDX54 PCIF1 TCEA2 ZBTB48 INPPL1
